PMC2856676__F1
Homo sapiens, Harmonizome dataset PFOCR Pathway Figure Associations 2023

Comparative Genomics of Flowering Time Pathways Using Brachypodium distachyon as a Model for the Temperate Grasses (Pathway Figure Optical Character Recognition, )

Study: PMC2856676
Link: https://pfocr.wikipathways.org/figures/PMC2856676__F1.html
Set type: pathway

Genes (18):
- COP1 (COP1 E3 ubiquitin ligase)
- EFS (embryonal Fyn-associated substrate)
- MSI1 (musashi RNA binding protein 1)
- PRR9 (proline rich 9)
- CRY2 (cryptochrome circadian regulator 2)
- ELF4 (E74 like ETS transcription factor 4)
- MAF1 (MAF1 negative regulator of RNA polymerase III)
- PRR3 (proline rich 3)
- ID1 (inhibitor of DNA binding 1)
- ELF3 (E74 like ETS transcription factor 3)
- TOE1 (target of EGR1, exonuclease)
- PRR7 (proline rich 7, synaptic)
- RFT1 (RFT1 glycolipid translocator homolog)
- EHD1 (EH domain containing 1)
- PRR5 (proline rich 5)
- AGL (amylo-alpha-1,6-glucosidase and 4-alpha-glucanotransferase)
- CIB1 (calcium and integrin binding 1)
- CRY1 (cryptochrome circadian regulator 1)
